Set: Psychomotor Disorders
Species: Homo sapiens
Database: Harmonizome dataset HuGE Navigator Gene-Phenotype Associations
Set type: phenotype
Association: gene-phenotype associations by automated GWAS curation
Measurement: genetic association by text-mining

Genes (11):
- APOE (apolipoprotein E)
- BCHE (butyrylcholinesterase)
- FADS2 (fatty acid desaturase 2)
- GRIN3A (glutamate ionotropic receptor NMDA type subunit 3A)
- KCND2 (potassium voltage-gated channel subfamily D member 2)
- MAPT (microtubule associated protein tau)
- MTHFR (methylenetetrahydrofolate reductase)
- NELL1 (neural EGFL like 1)
- NOS2 (nitric oxide synthase 2)
- PPARG (peroxisome proliferator activated receptor gamma)
- VIP (vasoactive intestinal peptide)
